GO term: positive regulation of synaptic transmission, glycinergic
Species: Macaca mulatta
Database: Gene Ontology annotations
Description: Any process that activates or increases the frequency, rate or extent of glycinergic synaptic transmission. Glycinergic synaptic transmission is the process of communication from a neuron to another neuron across a synapse using the neurotransmitter glycine.
Identifier: GO:0060094
Synonyms: positive regulation of glycinergic synaptic transmission
Parent terms: is a positive regulation of synaptic transmission; is a regulation of synaptic transmission, glycinergic
Regulates: positively regulates synaptic transmission, glycinergic
Aspect: biological process
Evidence codes: IEA electronic annotation

Genes annotated directly (1):
- SLC7A10 (solute carrier family 7 member 10): involved in, IEA
